Regulon: HB33 binding targets (part 3 of 3)
Species: Arabidopsis thaliana
Database: Plant Cistrome DAP-seq (O'Malley et al. 2016)
Family: ZFHD
Product: homeobox protein 33
GEO sample: GSM1925743
Assay: DAP-seq on native, methylated leaf genomic DNA
Peaks: 20104
Target rule: peak summit from 1,000 bp upstream to 200 bp downstream of the gene start

Genes with a peak near their start, continued:
AT1G72530, AT5G60730, MOT1, AT5G05890, GH9B1, AT4G12820, BBX12, AT5G60805, NCED2, AT1G76010, AT1G72350, AT5G45428, AT3G13670, AT5G52130, MYB121, AGL61, AT5G65575, SUS1, AT5G57070, AT3G59800, CYCP4;1, AT5G50020, AT2G24880, ESP, LCR44,
AT2G35208, XW6, EMS1, AT3G58570, MBD9, HOL2, PPOX, AT1G68200, AT3G60580, IQD29, AT5G62510, WRKY54, AT3G52860, AT3G30770, AT2G22930, AT3G48510, NAC052, AT4G30170, AT5G56370, WRKY34, NGA3, AT5G38370, BEH3, VSR2, AT2G36410,
AT2G46620, UMAMIT29, AT3G49130, AT3G05770, AT5G18065, PLL1, AT2G28710, AT2G22807, AT1G30845, AT5G64710, AT1G67060, AT5G55750, AT3G06778, CRK26, AT4G03370, PLDALPHA2, GPAT8, AT3G58165, AT2G42030, IPK2a, PLP6, AT1G14040, AT5G55507, AT2G39240, AT1G23910,
AT1G64530, AT4G15620, AT1G11185, AT3G07195, AT3G53342, AT3G26930, NRT1.8, MEMB12, AT1G60200, AT3G01250, AT3G28790, AT5G54750, AT5G55430, AT1G09710, AT5G07950, AT5G07225, AT1G72410, AT4G30350, PBL1, AT2G14290, RAP2.7, AT4G11100, XTH1, AT5G22550, AT1G63295,
GRI, PSBR, SRF6, AT4G19910, AT5G40155, AT1G68920, AT2G44925, AT1G79060, AT5G55350, MTN1, AT5G51310, AT1G19710, SEC10, AT4G12410, AT3G28260, AT4G23840, AT4G12190, ACT4, AT4G13230, AT3G19370, AT3G61660, RTFL5, AT2G16460, DNF, RGP1,
AT5G54360, AT2G40240, AT4G19645, AT3G19890, FUT10, LAC16, AT2G31420, ROC5, CNGC7, AT1G69760, AT2G28680, AT3G27570, AT2G19572, MYB99, NUDT11, AT1G09510, AT5G42640, CML38, AT5G65609, AT1G29100, PP2A-2, AT3G58250, CPD, REM22, RR12,
CIPK12, AT4G04260, CIPK25, DWA3, AT4G32272, ARR9, CYP705A12, AT2G02910, AT5G11420, AT3G43590, AT1G68490, PTAC13, ROC3, AT1G54530, AT5G46040, INP1, AT3G52030, AT5G17233, TBL41, AT5G41750, AT1G45150, AT4G38052, AT3G59930, RABA5b, AT2G28220,
CYP77A4, UGT71C2, CERK1, AT1G15385, AT4G01780, SWEET4, AT4G19750, AT3G46840, AT1G59550, AT1G28100, AT5G66817, AT1G10390, AT3G21450, AT2G24545, AT3G45243, CuAO1, AT2G32275, AT2G03700, AT4G16650, AT5G62930, TLP18.3, AT3G21940, HAI3, AT4G02170, AT4G27870,
PNG1, AT5G53144, AT3G55230, AT3G55390, AT2G14520, AT1G26240, AGP19, AT1G12660, AT1G60640, AT1G02710, AT2G33010, F2KP, AT5G51400, AT2G40530, AT2G29820, AT5G23700, GAPC2, AT4G03030, AT5G63220, AT3G06000, AGL97, AT4G19970, ALDH6B2, AT5G14240, AT2G15320,
AT1G02813, TBL9, AT1G43667, ABCB7, AT5G40720, CIPK13, AT1G09820, TOPP8, AT3G02100, ZIP11, LpxD1, PKS1, AT5G37290, AT1G49360, RAP2.10, AT1G15540, AT2G24693, AT1G42525, AT3G25080, KCS20, AT5G16210, ZIF1, AT2G29170, TBL37, AT5G59930,
AT2G17650, LCR54, EMB1025, AT3G22104, AT1G02480, AT3G23040, AT3G59765, MIR169g, CIPK19, AT2G24060, AT2G35170, AT1G61100, RIK, AT1G52190, AT3G05150, AT2G04675, AT4G25320, ABCI18, AT3G23260, AT1G52330, LAX3, GONST1, AT4G08867, AT3G08030, TTG2,
BLH2, GFAT, AT4G18590, AT2G14835, AT1G19620, ATERDJ3B, BGLU1, AT1G07940, AT5G48960, AT5G67630, AT2G39300, AT2G16880, ESK1, AT1G20430, AT1G70900, AT3G13900, ARR4, AT1G74830, AT1G21090, PGI1, RABC2A, AT5G11010, TRA2, AT4G39040, UPL2,
AT2G41178, SAG20, AT5G62280, AT5G60142, UMAMIT16-psi, AT3G44370, CSN5B, NRT2.2, AT5G13600, AT2G22070, HVA22F, AT2G37120, AT2G43440, AT1G49850, ATCS, AT1G21950, AT3G16710, AT2G18420, AT5G51380, WLIM2a, AT5G58920, AT5G10400, DND1, CPN60A, AT5G48590,
ARR6, AT5G11940, RPA, TBL12, ASG3, AT2G46420, AGC1.5, AT2G28540, SK32, AT3G29760, RAP, AGO3, AT1G79660, AT1G10050, AT5G62260, AT3G62650, AT3G02242, RBL1, FBA8, AT2G18721, CCR3, AT1G70550, PDF2.1, AT5G03610, AT5G42220,
TUB9, FDM3, AT2G04280, AT1G05310, ST4B, TLP10, AT1G29120, AT3G12510, AT2G33490, AT3G28780, AT1G80970, AT1G20132, PLDALPHA1, AT3G09925, AT5G63180, AT3G62920, AT5G53420, CTR1, NSH3, AT1G68140, AT2G35200, AT3G29180, AT3G22968, EMB3113, AT4G10870,
CYP79C2, RHA2B, CAX5, AT5G01300, AT1G47740, BIN2, AT3G47347, AT1G51538, AT2G30930, AT1G02550, SCAMP3, Cand3, MAD2, PHL1, AT5G12890, AT1G16640, AT3G20850, TOR1, AT2G13665, LHCB2.1, AT5G62240, AT1G06630, LBD8, AT1G28030, CLPP6,
AT4G11450, CBL9, MIR395c, AT1G60970, CYP71B2, HTB11, EXL4, AT5G50345, UGT88A1, AT5G53490, AT2G39170, AT2G44304, AT5G20030, AT4G13450, BZIP60, AT2G01630, AT5G53090, AT3G27400, AT3G10310, AT4G16146, BTR1L, AT3G60910, AT3G45910, ABCG2, AT5G37650,
AT5G05598, GSR 1, AT2G37290, TBL25, UTR6, NAC100, ENODL20, AT3G05685, BTI2, AT1G04360, AT1G75990, RD2, HCF101, GAE3, AT5G63350, CYP72A9, COBL8, BIP3, UCH2, AT1G31920, GSTF12, PGL4, AT1G49570, AT1G04320, AT2G28370,
MAKR6, AT4G21215, AT5G05820, SPS1F, XPL1, AT5G14980, AT5G39090, AT4G15460, AT5G48430, UMAMIT31, AT4G03950, AT1G31620, IDH-IV, AT1G23880, AT5G41992, PAP1, AT1G10350, UMAMIT4, AT1G03103, AT4G23590, ROPGEF13, AT1G28815, AT1G72580, AT5G51580, AT4G25410,
AT4G33660, AT3G04440, AT4G33640, ACC2, ILP1, TGA4, ACDO1, WRKY10, AT3G60780, AT1G58245, AT1G50390, AT5G22390, ABCB1, PKL, HDA15, AT4G02715, AT3G20380, AT1G75891, NET4A, AT4G11860, MAP70-2, AT3G27900, AT4G22460, AT5G52840, AT2G25420,
MYB73, PAP19, PAL2, ERF2, AT1G63010, CSLB02, BZIP53, ATGA2OX3, AT3G56810, AT1G80120, AT1G06440, AT4G23730, AT5G07870, RGXT3, VCL1, AT5G25360, AT2G15560, AT3G45210, ZF1, AT1G15640, XBAT32, ELP6, KUP9, AT4G35870, AT1G31130,
AT5G44390, UMAMIT43-psi, SDG35, AT1G21440, AT2G36320, AT5G60460, WAVE5, AT5G36240, AT3G49305, CER4, CKB1, GLP8, AT4G37530, AT2G41342, AT4G12617, CCP2, emb1138, AT2G17600, AT3G29800, AT3G60090, EDA2, AT1G74840, BG3, HVA22G, AT4G35910,
AT2G22230, PNM1, AT3G22910, EMB2745, PAO5, AT2G29340, AT4G15070, AT4G08790, AT1G26320, AT5G41170, AT2G04305, AT3G27200, AT3G22970, HXK3, AT5G57785, AT2G47485, AT5G04460, ABCB19, AT4G18395, PIP5K4, AT5G62110, AT1G52270, AT4G35380, AT4G26310, ERD2,
AT3G24070, NHX3, AT5G24500, AT2G12977, OSB3, AT5G66220, AT1G17400, RLP4, AT3G32052, AT3G56930, SIP3, AS2, AT5G60250, AT3G32904, MYB70, AT1G73350, AT1G50050, AT3G18240, AT2G21180, PSD, AT1G52140, AT2G44370, AT2G25520, AT4G31230, GS2,
AT2G46662, AT4G04985, AT1G32710, AT2G14045, AT3G24465, AT2G10440, AT5G48655, AT3G29152, VRN1, AT5G18260, AT3G57880, AT4G10820, AUG1, AT1G43330, AT1G08120, ARF13, AT4G00872, AT1G76980, MC3, CIP4.1, NQR, AT5G03500, EXO, AT3G12020, GYRB3,
AT1G69890, AT1G64583, AT5G38010, AT2G01818, EDA24, AT5G27860, AT1G09490, AT3G22030, ASHH1, AT4G34920, JAZ8, ROP1, OCT2, AR781, AT2G20595, AT1G10020, STN7, AT3G28630, AT1G29530, MYB33, PIP1;5, PIRL4, AT1G05780, CID12, AT3G27415,
ABCG39, AT5G67540, AT5G03930, AT5G59662, AT1G73120, AT4G22760, RTE1, AT3G23633, BBX10, AT5G24320, AT4G22400, AT3G47040, AT3G03680, AT1G80180, AT5G25530, AT4G13710, AT1G31510, ACR4, AT1G75890, PIP5K9, AT3G27800, SNF7.1, CYCB1;3, PRAF1, AT2G41910,
AT1G14225, DAF1, AT3G50030, AT5G09760, AT1G56680, AT4G01670, AT5G01790, PCK2, AT3G24120, DABB1, AT1G66045, KEA4, AT1G36050, AT1G03220, STY8, AT4G05497, MDAR4, AT3G52460, GR1, AT5G39865, AT1G19390, AT5G61300, BLOS1, NRT2.4, BGLU18,
AT5G54130, sks7, AT4G37409, AT5G45430, AT5G46140, AGL17, SOL1, AT5G58830, GOS12, AT2G21465, AT1G75900, AT3G42180, AT1G19540, AT3G02460, DIN11, UBP19, AT5G57830, AT4G36640, AT1G17285, AT3G29260, AT5G10190, AT3G55672, AT4G28650, PFI, E1 ALPHA,
AT1G74820, ASF1B, AT4G16610, AT3G44150, RCAR1, AT3G06142, AT5G50330, UK/UPRT1, HYD1, UBC31, AGL54, AT5G35732, CRR4, AT4G10780, AT2G43140, UCP3, AT3G54925, GH9B18, RPA70C, AT5G44380, AT5G11780, AT3G11310, AT1G53050, AT2G01800, AVP1,
HSP17.4, INVH, AT4G28780, AT3G60318, AT1G59535, AT4G33666, APX5, AT1G09500, AT5G14030, AT2G37440, ABCI15, CDG1, AT5G54400, OPT2, NRP2, AT5G49680, ERF38, CBL8, AT2G13623, AT5G66780, MED32, eIFiso4G2, PUM9, AT4G13370, AT1G77650,
HMA5, AT4G19410, AT4G13360, AT1G59880, AT2G36815, NAC069, AT2G46250, GATA19, SWI1, ARP7, AT5G05113, AT3G52920, IQD13, AT1G21920, AT3G01010, AT5G01320, AT1G18170, AT1G11380, AT1G64150, AT1G07040, PUB26, OASA1, AT5G10946, AT1G11070, AT3G42630,
AT5G42232, AT3G19690, LAS, AO, KING1, AT1G52155, RTFL6, AT3G43980, SAMC1, AT1G71950, AT2G17010, GLR2.9, AT1G68630, AT5G48515, AT5G48660, AT5G63620, AT4G36590, NAC6, RAN1, AT5G25310, AT5G23930, AT3G19030, MYB116, AT4G00124, AT4G05080,
AT5G61835, AT5G28237, AT3G17400, AT3G42970, AT3G45530, AT5G54531, AT4G25930, AT3G30580, AT1G48450, MYB76, AT5G05050, AT4G32020, AT1G21420, PERK4, AGL98, AT1G28820, AT2G20080, AT5G02080, IAA16, AT1G61050, AT1G35461, CYP71B11, AT1G28020, AT5G10770, AT1G75770,
scpl4, AT5G19090, AT5G46560, AT5G61240, DTA2, UMAMIT26, GBF4, UMAMIT27, XIG, AT1G52315, CIPK22, AT1G56460, AT1G15002, NIP3;1, ANAC026, AT2G06960, AT5G57670, AT1G24145, AT3G20557, AT4G11320, AT4G32460, LCR8, AT5G28465, AT3G51950, AT2G43660,
AT2G05320, QWRF6, AT2G38250, AT3G14190, AT1G51030, PIRL5, AT1G32720, AT3G01142, WRKY69, KRP6, NHL2, AT2G47340, AT3G17550, AT1G09060, AT4G30490, AT1G64290, DIM1B, AT1G59833, AT1G47786, RCI2B, WRKY75, AT3G07660, AT3G05810, RHA1, JAZ6,
AT4G23432, AT3G60690, RST1, AT2G22370, ARF22, AT1G76070, AT5G06970, AT1G26771, AT2G41231, CSK, IMPA-1, ERD14, AT2G15260, AT5G65480, DGK2, MRU1, AT3G44870, AT3G60680, AT4G36550, CYCD3;3, WES1, AT5G39370, AT5G10560, LBD14, AT3G51057,
AT3G15200, AT2G28080, AGL57, AT4G32100, AT4G14280, GAMT2, AT1G73760, BAC2, AT4G10790, AT1G65220, AT1G53640, YUC11, AT4G19220, AT2G22520, AT5G53588, ROT3, AT5G62770, EDA36, EC1.4, CAT7, MNP, AT5G47390, AT3G61763, AT5G05250, NRPA1,
AT3G45275, AT1G07615, SWEET11, AT2G29030, AT1G02300, AT1G48460, AT2G14710, AT1G14550, UGT75B2, AT4G39830, scpl10, AT3G22436, AT4G39700, AT3G49300, AT5G24610, AT4G03470, RABA2b, AT1G52810, GTL1, RALFL20, RHS14, MTPB1, AT5G65240, AT4G30662, ECT9,
AT5G63740, AT2G35765, AT1G22930, AT1G06450, AT4G03728, AT1G47389, AT4G39361, AT3G28570, AT1G31840, LOS2, AT5G35180, AT5G37475, MIR834, AT5G66985, AT2G17860, AT1G12672, CYP81F4, AT5G48460, POLGAMMA2, AT3G01130, AT1G77700, AT5G16230, BGAL12, AT1G11765, AT1G65483,
PIP2B, AT1G57600, MYB66, AT3G14830, AT2G30220, AT5G27330, CRK13, AT5G23900, AT5G40300, RL5, GSH1, AT2G20280, AT2G26920, AT1G61280, AT1G54280, AT3G22345, AT1G27710, FLA18, AT1G23220, SMO1-1, ATTPPA, AT1G01500, AT5G53440, PAD3, AT5G45120,
AT5G55340, SUR1, AT5G52160, RR24, DOG1, AT1G29880, PBP1, AT5G08200, AT5G49215, AT1G49700, AT1G55205, ROPGEF7, AT3G01322, GAS41, AT5G47635, AT1G15280, AT2G19582, AT2G05518, AT2G44578, AT3G30456, AT2G27770, AT3G59710, ERF9, AT5G57770, EMB2656,
AT3G01450, HTA12, 2-Cys Prx B, AT2G33006, AT4G17280, APO2, AT1G15670, AT1G45243, AT1G19160, AGP30, EB1C, AT3G62330, DHDPS1, HAT1, AT1G48070, CPI1, CID5, AT1G24000, AT1G54440, PEN3, AT1G58602, AT5G52140, AT5G41614, UMAMIT22, AT2G42650,
LCR86, AT4G14160, AT5G45470, AT5G43930, UKL3, INT1, AT5G51845, AT5G47620, AT1G10747, AT1G34315, AT1G77992, AT1G72540, AT5G02550, AT3G17800, IQD16, TIM23-1, DML3, GPT1, UBP12, AT1G30820, AT5G15948, MGT2, IQD27, B70, AT1G75590,
AT3G04732, FTRA2, AT5G04780, AT2G46550, TTN7, AT3G19035, AT1G44960, AT3G54570, AGL21, AT1G44191, AT1G49990, IKU2, LAX2, AT1G66360, bZIP2, MIR847, EXO70H1, AT1G09195, AT2G03690, AT4G01400, AT5G03110, ATL8, RLP56, AT3G04150, AT2G44210,
AT5G53830, AT5G44450, AT5G18470, ABCG40, AAE12, AT1G52565, AT3G45580, AT4G26180, AT2G12290, AT5G16900, CRF10, AT2G26865, AT2G01310, MYB68, ATSIK, KNU, AT3G01400, AT4G00350, AT5G03620, OFP11, AT2G32020, AT2G26620, AT1G27670, AT4G15750, AT1G54460,
PAP2, MIR417, AT1G27240, AT1G59710, AtIPCS2, AT4G16165, YY1, AT3G13435, AT3G49520, AT4G37950, YSL4, AT1G43770, AT5G48310, AT3G03700, AT1G64800, RALFL14, STK, AT5G54145, AT3G10630, AT4G15610, eIF6A, AT1G63080, DL1C, AT1G35170, AT1G23500,
AT1G63850, AT4G17670, AT4G32230, EMB1075, WAG2, CYP71B30P, AT1G22100, AT5G22400, AT5G42591, AT3G11130, TAS3b, AT4G11940, AT5G26692, UMAMIT37, NAC042, AT1G76380, AT2G40570, EXPA7, SMAP1, AT1G68960, AT1G77150, AT5G60390, AT5G49210, AT1G01305, AT4G23030,
CYCJ18, AT2G35859, AT5G38840, AT5G14790, GDH1, AT3G28440, NIP2, AT3G43970, AT4G22160, AT2G22145, PP2-B5, AT3G10980, SUVR2, XTH18, AT1G07300, VAMP727, AT4G20000, AT4G09647, AT5G64480, KCR2, AT4G38820, AT3G02315, AT5G13590, AOC1, AT3G25210,
GA20OX3, AT5G56020, RRF, AT4G02540, AT1G15130, AT5G37130, GLR2.4, AT5G10580, AT5G43175, LPP2, AT1G60580, AT5G37620, SKU5, FDH, AT5G65470, AT5G35510, ABC4, AT1G62320, AT5G38810, AT5G03837, AT1G30090, AT1G21864, AT5G22020, XTH16, AT5G14020,
ERF11, BOP2, SK1, AT3G49810, AT2G40310, GA3, AT1G50575, AT1G73600, AT3G27590, LCR, AT2G43470, AT3G07210, LysoPL2, FUT8, SUB, AT4G34695, MYB11, AT4G29020, MIR403, ZCF37, SCRL10, AT3G05830, AT4G18540, AT1G21925, PRA1.H,
SGF29a, BST1, AT3G16680, AT1G78410, MYB84, VGDH1, AT3G20620, AT3G13594, ATCRT1, TINY2, SLD5, CLPS3, ABI4, AT3G28650, ZF14, AT1G27008, AT4G30690, AT3G06200, PIMT2, APC10, AT5G06480, AT2G16250, AT5G45910, AT4G39840, SWEET13,
QRT3, AT1G42980, AT5G59000, AT2G14060, NADK1, XTH20, AT3G60670, PPR596, AT5G40670, AT1G40083, AT5G40790, AT1G06860, AT1G11120, AT2G25970, AT4G27740, AT3G52605, AT3G13660, AT5G45880, SYP32, AT4G34975, GLR3.3, AT3G51200, AT2G01640, RR1, UGT71D1,
AT2G44410, AT3G15530, AGL48, CK1, VAR1, RTFL8, AT3G47000, AT2G44220, AT4G34950, AT2G22380, ILL6, AT1G57660, CSLC04, AT4G24805, AT5G57123, AT4G33710, AT1G16500, UMAMIT19, EDS5, AT2G24440, AT1G02960, AT1G66245, VHP2;2, AT1G54095, AT4G35733,
UGT71C5, AT4G35985, GA20OX4, AT4G17260, AT4G01130, AT4G32440, REN1, MKK5, AT1G27565, AT4G08267, ECA2, AT1G22900, AT2G27360, AT1G74870, LEP, MLP423, AT5G41612, AT5G51030, AT5G47160, AT2G26240, AT4G01671, AT1G28180, AT3G28700, TSK, ACT9,
AT4G26060, CPK25, AT5G40150, AT1G22330, PME3, AT5G60710, AT5G04020, AtS40-3, TOM5, MYB105, RGL2, DME, TBP1, AT1G34360, AT3G07150, HAT9, AT5G60335, AT2G17880, AT2G42100, AT1G67820, OBP1, Toc90, AT4G38690, AT1G63480, AT2G28200,
AT5G18600, MAG2, AT5G16360, AT1G74320, AT1G72510, SRO2, AGP21, SQD2, AT4G29750, SHM1, AT1G14460, PP2CA, AT2G36810, AT2G03500, AT5G19960, AT4G04580, CPK15, AT4G03220, AT2G37800, AT3G53235, AT2G37035, AT3G47610, AT5G13920, AT1G14190, AT1G53560,
AT3G51940, AT2G34730, AT2G05310, AT1G65920, GAE5, TRM24, CPK6, TOR, ALS3, GA2OX7, ATDOF4.2, CAK4, WRKY23, AT5G67460, BAS1, AT5G59050, AT3G02650, AT5G61370, AT5G18840, FdC2, UGT85A2, MAPKKK6, DEL3, CESA9, AT3G57540,
AT1G36510, ECT8, ADR1, MSS3, AT1G71970, AT2G27830, AT5G60370, AT1G68500, PMSR3, GID1A, AT2G36650, AT5G39200, TK1a, AT3G66654, ET2, AT3G13686, ALDH22A1, AT2G04740, GPAT3, BRCC36A, AT5G28824, RL3, AT1G30130, PEX6, AT1G80520,
AT5G63940, AT1G58090, ROPGEF12, AT2G17740, AT5G52750, AT1G29320, TIM9, ALMT12, MEB2, UXS1, GLR2.6, MAP1B, AT5G11412, AT3G62110, AGD13, AT3G42628, AT5G63230, AT3G24460, AT4G01650, FLA9, AT5G20740, AT5G63300, AT4G26375, AT1G21380, RH20,
AT3G61300, NFU3, AT5G40800, AT5G10150, SPL, AT5G17570, MAP3KA, RHS19, QUL1, AT3G61410, AT2G28140, AT3G21300, SCRL8, AT2G28410, AT3G22022, AT4G35837, AT1G63110, AT3G10320, GRF2, CYP71A25, IAA33, AT1G29290, AT3G18950, AT4G26540, URH1,
At17.1, AT3G42660, AT5G27140, AT1G03890, MEK1, HDG8, AT2G22060, AT5G60090, AT3G48630, DPMS2, TOPP9, NAC011, AT2G03350, SK16, RL6, AT5G57820, AT3G45720, AT1G03620, AT1G75400, AT1G80510, ARF19, ENT6, AT5G59140, AT5G63990, XTH4,
FdC1, AT1G57550, LYM2, AT1G55430, AT2G25690, CIB22, NIP4;2, AT1G72010, HYL1, AXL, AT3G50320, ZCF125, CIPK4, LYC, AT1G23000, ERF71, GolS7, AT1G33250, AT4G37420, WSD1, HMGB2, AT5G66710, AT1G21510, AT4G39820, AT5G05230,
MUR4, AT3G28321, ANNAT7, AT3G63240, TCX2, AT5G12050, AT1G43810, RKD1, AT5G12260, AT1G58025, AT5G05282, AT4G25433, AT1G13500, AT1G66220, AT1G14770, AT3G52800, AT5G64980, AT5G12440, AT4G00920, OCT4, IRX14-L, AT5G54062, AT3G53950, AT4G34800, AT4G10910,
AT4G28240, AT2G26110, F3H, PP2-A8, AT5G47180, AT1G16430, AT5G38590, ARA1, NANA, AT5G55100, DL1B, AT5G53570, MPK14, RSL2, AT1G57580, CYP76C3, HCF153, FRO1, AT1G69060, COBL7, AT1G17620, MIR165b, HDK, NRPD1A, AT5G42850,
PEN2, AT5G41765, UPF3, ACO1, AT3G45500, AT2G05060, GIF2, AT5G52280, AT4G20920, AT4G13580, AT2G19980, BAT5, MAP1D, CIL, AT5G19430, AT2G04100, INT2, HDR, AHL19, PIPK10, ALDH10A8, AT5G23680, LOX2, AT5G18090, GB2,
AT4G00880, NAC006, AT3G18560, HFR1, AT1G64142, AT4G21630, ERF4, AT4G28290, CCB3, AT2G05220, AT1G64470, BOR4, AT3G01870, GH9B10, AT5G14130, SR1, AT1G35220, AT3G12502, RHD1, AT2G17000, AT2G26730, AT5G33280, DPB2, AT5G15060, AT4G02920,
PME7, AT5G37980, HB-2, AT1G19968, AT1G44160, LAF1, AT5G01712, AT1G13605, AT2G30505, GGPS2, SHB, AT2G45910, HB24, ABCB12, AT2G18980, AT5G26150, KMS1, AT1G70740, cwINV4, AT5G19580, AT1G67780, AT1G28375, AT3G02450, EIF2 ALPHA, AT3G18460,
AT3G51130, AT1G29640, NACA2, HVA22D, IAA15, AT1G74470, AT5G36300, AT4G01575, EXO70D2, AT1G77800, AT1G68670, AT2G47660, DIR5, RABA5E, AT4G27930, SYP23, AT2G27130, AT5G14120, AT2G25735, RABA5d, TPR12, AT1G44010, EMB1895, AT3G16880, PLL3,
AT1G48280, AT3G27416, AT5G55900, AIR1, AT5G50090, SSL1, GRF3, AT1G27020, THY-1, SSP4b, AT2G20463, HTA10, NF-YA3, AGL33, AT1G18280, CRT1, AT2G28625, AT4G27270, AT1G20300, AT4G15563, AT3G25590, MES5, PDLP1, AT1G05910, AT3G10030,
AT3G04840, AT1G17350, RALFL24, AT5G44020, CXIP4, DEG4, LEJ2, AT1G07170, AT5G19890, AT4G14290, AT1G73770, AT5G24210, LBD40, BXL1, AT3G21310, AGP2, AT2G28730, AT4G33720, AT2G20400, AT2G04800, ANAC087, AT1G45545, POK1, AT5G65535, AT5G03700,
AT1G80470, AT4G17718, ATPI4K ALPHA, ARAD1, AT5G52070, AT1G03730, AT3G56260, AT5G43660, AT1G10040, MKK9, AT2G46493, AT2G36860, CCS, AT1G23149, PSAK, AG, AT3G05950, CYCA1;1, AT5G41020, ARO4, AT5G66230, AT4G31470, AT2G04620, AT4G08380, AT2G46630,
AT3G03980, MYB74, AT4G38950, AT4G15040, AT2G18370, AT4G13190, AT3G46850, AT4G08555, AT3G18362, AT1G65510, AT3G47160, PGSIP7, AT4G10280, CLE40, AT3G17155, BEN1, RGF7, AT2G36885, AT5G20970, MIR390a, AT1G75730, scpl21, AT5G01230, AT5G25320, AT1G27040,
AT5G66980, AT1G61320, AT4G07515, AT3G17920, TRFL9, XRI1, AT1G75740, AT3G23770, AT4G13600, EER5, XCP2, NAC015, AT3G01690, AT3G53668, AT1G72855, AT3G26747, AT4G26340, AT3G06105, TSC10B, DAR4, AT5G38940, AT4G39615, ACI1, STP1, IMPA-5,
AT5G49540, AT1G51120, MIR172e, F8H, AT4G00985, AT2G16660, SCL14, AT1G70270, TBL19, AT3G56570, AT5G35910, AT2G24280, AT1G19320, GGT2, SPR1, AT5G41970, FBS1, IPP1, AT1G59920, AT5G21060, AT5G44900, FRO2, PP2CG1, AT1G34440, XTH28,
AT5G38620, AT5G01365, J11, PGAZAT, AT1G27385, CHX27, MUB6, AT3G06868, AT3G59130, AT5G05910, CYCP4;2, AT3G24518, AT3G27150, RTFL19, ARI2, AT2G16385, ABCG15, VIM4, AT5G52760, AT1G69420, AT4G24060, AT5G39581, AT5G14360, ETC1, AT1G68860,
GRXS17, AT1G50630, AT5G37900, AT3G58560, PAPS3, AT4G33600, SIP1A, AT3G48860, AT2G18360, AT2G30710, AT3G14380, AT3G47480, AT5G49470, BBX14, AT1G63840, MSL6, PABN1, AT2G36090, MAPKKK19, AT1G12310, NCED3, PPa5, UBC34, ATSAC1, ELP,
AT5G45840, AT1G73210, AT1G24010, AT1G73110, AT5G32440, AT4G38050, AT4G23970, AT2G27410, PIP1B, RTFL15, NUDX27, AT3G36659, AT2G04037, AT3G62790, PAH2, AT3G50665, AT1G43680, AT3G16940, AT4G33905, AT5G38490, AT3G16580, GSTU22, SPP1, AT1G51900, AT5G48550,
AT1G10770, RGE1, RCI3, AT4G38640, AT4G39020, AT3G44780, MIR166f, PDLP2, AT5G51180, APE2, TRN2, AT2G03140, DCP1, AT1G05925, AT3G16555, AT5G08139, scpl22, OBP2, ICE1, AT5G46990, LCR13, AT5G56260, AT3G11950, AT3G11350, MYB72,
AT4G17245, PLDGAMMA3, CCC1, UBQ8, NAC074, AT3G04560, AT5G64343, PRA7, TGA7, AT3G28900, AT3G62336, AT5G50370, AT2G47530, AT1G11960, AT1G69570, AT1G79170, AT1G30755, CYP714A1, AT2G18630, CORI3, PDF1.2c, BSU1, ATX1, VTC5, MPK3,
AT2G42390, AT1G50400, AT1G21940, CLS, MIR168a, AT1G32810, AT1G31220, CYP71A15, AT4G32370, AT2G19160, AT5G47980, AT1G47317, AT3G29636, AT4G09810, PUX2, HA2, AT3G60660, AT3G58193, AT5G35631, AT5G07330, UNE4, LCBK1, DXPS1, SK19, AT5G62360,
MBD7, FaTA, AT4G01170, AT5G04347, AT1G33820, BGLU43, AT2G45434, AT1G02660, AT3G29000, AT1G67510, AT3G50050, AT4G10530, AT3G13040, AT3G10760, AT5G07170, BBX31, MENG, AT5G26360, AT3G10890, AT2G13840, AT5G38440, AT1G72240, AT2G35070, AT3G20900, MYBR1,
AT1G32190, AT2G45290, RCY1, UBP4, NTT, ABCG25, VAG2, AT4G26470, RTFL4, AT5G03220, CSLA02, AT2G30430, AT4G01410, AT3G25970, AT2G19050, MYB12, AT3G06760, MKP1, TOC64-III, GRX480, AGO4, AT5G26080, VEP1, RR23, FUG1,
MIR829, QRT2, AT5G64130, AT5G64816, AT1G77790, SSE1, AT5G44080, PAP18, AT2G37610, EC1.2, SRC2, AT5G07571, LCR29, APC3, AT2G13150, AT5G42000, BPM4, SRO4, AT5G11240, AT5G11090, AT2G27390, LACS9, AT4G22750, iqd9, AT1G72590,
AT1G23340, CASP1, AT2G40820, AT1G67280, AT5G15050, RIC2, AT2G46535, AT5G06700, XRCC4, AT3G02080, SMG7, AT4G02840, PRR2, AT3G58230, AT3G60850, AT2G23672, AT1G24440, AT1G08035, AAPT2, AT3G21360, AT5G10410, BG5, AT3G22410, OPT6, MYB98,
AT1G21830, AT5G66910, UBP8, AT2G23520, PSK6, NiaP, TBL3, ROS4, AT2G13720, CPL5, AT2G16881, AT3G26700, AT1G06330, AT4G10800, AT1G75880, GOA, AT2G16530, AT5G26320, AT4G17486, AT4G34360, AT2G28671, ECT1, LPPepsilon1, LSH5, AT4G02310,
UGT73B5, AT5G22450, AT5G35640, AT2G14810, TT4, AT1G50970, MUB5, AT3G12775, AT3G45080, AT5G35605, ATLP-1, AT1G62886, AT5G46295, AT3G54930, AT2G42270, AT1G15530, AT3G32180, emb1441, AT2G43250, QWRF8, AT2G35260, AT1G69430, AT5G26740, AT5G08650, AT1G65481,
AT5G43040, GLP5, SPH1, CHX26, AT2G40260, CAB2, AT5G55410, AT5G07860, BPC3, AT1G76065, AT1G69520, AT2G43018, AT5G28960, AT4G23885, AT2G19420, AT3G49200, AT3G06660, AT1G48190, AT2G20870, LCR41, UBC22, HKL3, bZIP, AT5G59990, FLA7,
CIA2, AT5G05120, MYB115, AT5G25960, COR15B, AT3G17998, MSR1, LBD37, TOM6, DEG6, AT2G46375, PI, ALATS, AT3G55573, AT2G12935, PFD6, AT5G25757, AT2G37650, AT1G51850, PDH-E1 BETA, AT3G26511, AT4G30450, AT1G59865, AT2G28450, AT2G18070,
AT5G10420, AT1G09550, BON1, AT2G10602, AT3G54100, AT5G66390, FAD2, AT2G17540, AT2G03310, AT1G73820, AT2G39975, AT1G31370, CID11, AT3G17830, AT1G22651, AGD11, BETAG4, AGL99, AT3G55190, CNX7, AT1G68820, AT3G13010, AT1G72420, AT1G24148, AT4G12950,
AT3G57680, AT4G34220, LTP6, AT4G31630, AT3G27825, AT4G18596, AT1G13609, AT1G14470, AT3G28670, AT4G12731, PGL34, MYB89, AT3G16700, AT1G79030, LAC12, EMB3135, AT4G39420, AT1G04390, MSP2, AT5G45920, AAE3, AT1G44940, AT4G36860, AT2G41120, AT5G53590,
AT4G39530
